SW1417 LARGE INTESTINE TenPx15
Homo sapiens, Enrichr library CCLE Proteomics 2020

Set type: proteins with high abundance in a cell line or tissue by mass spectrometry
Resource: https://portals.broadinstitute.org/ccle

Genes (507):
DYNLL2, FBXO46, USP18, CSAD, SAMTOR, SLC35G2, NGFR, PDSS2, GAS6, AP5M1, GGNBP2, MED31, CORO2A, HRH1, TSHZ1, KHK, FLT3, MPV17L2, NOTUM, MSX1, HOXB8, TPRN, H1-2, TRIM28, FUNDC2,
WDR55, CD36, TMEM126B, GMIP, AXIN2, HPCAL4, ZBTB38, OGFR, FASTK, TBC1D8, NAPB, TREM1, ALG2, DNPEP, PTPRZ1, GJB1, BMP7, MGAM, MUC17, TMEM43, MED13L, HYAL2, KIF21B, SLC35E2B, F2RL1,
TMPRSS2, ZFP36L2, CLDN3, ATG9B, SYK, PLCD3, WDR5B, STAT2, MYO15B, ANTKMT, SHF, HSD11B2, MED13, BCL2L1, ZSCAN20, VGF, LYRM1, RAB6B, LRCH1, ATRIP, RNFT1, PCF11, CRACR2A, DCUN1D3, PABIR2,
AGO1, MED24, MX2, MSANTD4, AMPD3, MRAS, ANKH, SEMA3B, SLC2A12, PROX1, EXOG, XPC, PCSK1, AXIN1, CEP85L, CSNK1G2, PORCN, OAS3, EPDR1, NT5C3B, FBXL3, RIGI, INSR, HOXD9, NUSAP1,
IL37, VOPP1, ACOT11, HJURP, TESK2, ZNF770, GMPR2, COQ5, BAIAP2L2, AGO4, ATL2, GPAM, RAPGEF4, HECTD4, B3GNT2, STT3B, HELZ2, LGALS8, SPTLC2, PKP4, CADPS, MT-ND3, PLAGL2, SLC67A2, PDGFA,
SYNE3, PRRX1, STAM2, REPIN1, ERBB3, BCAN, TRIM14, MAN1A1, CCND1, NKD1, SLC38A1, PMAIP1, EPHA7, MALT1, ADCK2, NGEF, GCDH, ARHGEF4, CEBPE, ZNF524, NDUFB7, TMEM176B, ZNF430, OSBPL8, DOCK3,
MOSPD1, SPIN2B, LYRM4, SESN3, RPP14, FHIP1A, PSRC1, ACAD9, CDKN1A, PCNX1, ZNF544, TRMT10C, RHOU, GTPBP3, ACTN4, SLC44A1, MAF, USP11, MTRF1L, LRATD1, GRID2IP, BLMH, MTSS1, CYP4F12, NNT,
LCOR, RNF128, DDX24, GJB3, ENTPD8, EEPD1, YWHAB, CDHR2, LPCAT2, PMEPA1, FAT1, HABP4, MAGT1, ADAMTS12, PLA2G4F, SLU7, SEMA5A, ABHD2, NMNAT3, FAM3A, ZNF746, MFAP3L, FSD1L, TET3, RDH13,
TCF7, KDM7A, TBC1D9B, ARL4C, PTBP3, SDK1, TMPRSS4, NR2C2, KDM6A, CTNNA2, SLC22A3, ZNF816, DNLZ, GLYCTK, ZBTB46, LGALS4, ARHGEF3, PCYT1B, CD82, FOS, SPRY4, HEPHL1, COL9A3, SYT13, YTHDF1,
ZNF587, LMF1, OAS2, CENPV, PUM2, DCLRE1A, MYRF, R3HDM4, HES1, TRNT1, SMTN, TRIM62, ZMYM6, TMEM268, IFI6, TRIM41, TMEM45B, ALS2CL, CKAP2L, SERINC3, TLNRD1, NUDT4, DOCK4, GGH, KIAA0040,
CXCL3, PPP2R5C, ZNF445, PARP9, PECR, MKNK2, TGFBI, ZNF841, TGFA, SIGLEC6, SCNN1A, SLC25A23, UBP1, PIGQ, FGL2, TRPC4AP, RAPGEF3, ZBTB33, ZNF808, PHACTR2, ACAA1, ENTPD2, MED12, SACK1D, MGAT5,
MTFMT, TMT1B, TMEM47, DDX6, DNAJC30, MRM2, RYK, ADRA2A, COQ4, ACOT8, CTDSPL, NEBL, THOC1, KLK11, MTG2, PLEKHA3, OAF, NOXA1, SIGIRR, ZNF205, WIPI1, GALNT5, KLB, CDX2, SYP,
CDCP1, GLS2, FUT4, OBSCN, KLK10, GLB1L3, LSM14B, ZFP62, SEMA4G, ZDHHC9, TMEM200A, MOCS3, GTPBP8, LARS2, STX1A, PLEKHB1, AOC1, VSIG10, SERINC5, PLEKHA4, CERS6, HOXB6, FHIP1B, FGD5, ANKS4B,
ZDBF2, CHD6, ZNF337, MADD, UBN2, SYT7, PTPMT1, LDLR, RUFY1, GSPT2, C19orf53, MAPK11, LIF, ENTPD6, DDX39A, PRRG1, TAMM41, SLC39A4, CNOT8, PCDHGB7, RNF149, CREBRF, QTRT1, FILIP1L, DTX3L,
MANEAL, PNPLA6, DCBLD2, NIT2, HSPBAP1, IFT70A, MYO1A, STAG1, CARD6, RBAK, CRBN, MED25, CLP1, CPLX2, WNT10A, B4GALNT3, ARRDC1, SLC12A2, RALY, FBXW4, APCDD1, QTRT2, DYNLT3, ABHD11, PRR15,
NKD2, MYO7B, XYLB, EDAR, VIL1, OXR1, TMLHE, LIPA, PIWIL2, NR1D1, TOM1L2, EHF, SLC25A52, COX20, PCSK5, RNF170, DEF8, ACVR1B, AADAT, ZFYVE26, BBC3, TMEM231, IL4R, ELANE, PLEKHM1,
ADO, ARHGEF38, TGFBR2, KANSL1L, ZBTB7A, NET1, RBP1, ECHDC1, TSNARE1, ODC1, PXMP4, C2orf42, BMP4, DHRSX, ARHGAP12, AASDH, VSNL1, OSBP2, RIPK3, CST3, MT-ATP8, STK11, CHPF, PTRH1, TESK1,
NCKIPSD, OGG1, PIAS2, MIMS2, CDHR5, SPATA13, EEF1D, DHRS2, PIGM, ABCA13, ATR, SEMA3F, NME6, PKM, COA5, SCG2, CALML4, RBFA, HIRA, IFRD2, TSN, NDFIP1, MYT1, MT-ND2, EOLA2,
HNF4A, PDK2, CEMIP, NUB1, GSTP1, ECT2, MED14, ANXA6, SLC7A8, TGFBRAP1, PTGR3, GDAP1, ZNF791, TIMM10B, AP3B2, RAB3B, RNPEPL1, GSDMB, PDK3, SLC9A3, ROCK2, ECSIT, VILL, CTDP1, TOP1MT,
CALCOCO1, HYCC2, THG1L, SGO1, ZNF587B, MED16, PNPT1, IFIH1, RC3H2, TMEM127, ZNF484, SETD9, GPRIN1, TGIF2LX, TCEAL1, DISP2, DCXR, ZNF12, TCEAL4, LMTK2, CHN2, COMMD3-BMI1, FRMD3, MYT1L, SHROOM2,
CORO2B, ABHD6, CYP4F3, IVD, MST1R, PPFIA3, KIT
